Organism: Rattus norvegicus
Source: Rat Genome Database disease ontology annotations
Evidence codes: ISO sequence orthology

Genes annotated directly (1):
- Prkg2 (protein kinase cGMP-dependent 2): ISO from ClinVar; ISO from OMIM

Disease: Spondylometaphyseal Dysplasia Pagnamenta Type
Characterized by short stature and mild platyspondyly with no disproportion between the limbs. Caused by homozygous mutation in the PRKG2 gene on chromosome 4q21.
Identifier: DOID:9002830
Synonyms: SMDP
Parent terms: is a spondylometaphyseal dysplasia
